GO term: dendrite terminus
Species: Macaca mulatta
Database: Gene Ontology annotations
Description: A structure at the distal end of a dendrite adapted to carry out a specific function, e.g. dendriole.
Identifier: GO:0044292
Synonyms: dendrite terminal; terminal specialization of a dendrite
Parent terms: is a cellular anatomical structure; part of dendrite
Child terms with annotated genes: dendriole (1); dendritic growth cone (4)
Aspect: cellular component
Evidence codes: IBA biological aspect of ancestor; IEA electronic annotation

Genes annotated directly (1):
- SLC32A1 (solute carrier family 32 member 1): is active in, IBA | located in, IEA

Genes annotated directly: located in, IEA (5):
- RGS7 (regulator of G protein signaling 7)
- GPR179 (G protein-coupled receptor 179)
- IFT52 (intraflagellar transport 52)
- IFT57 (intraflagellar transport 57)
- IFT20 (intraflagellar transport 20)

Further genes annotated to more specific terms (5):
TAOK2 CALB2 COBL HSP90AB1 HSP90AA1
